Organism: Mus musculus
Source: MSigDB 2026.2.Mm, Mammalian Phenotype Ontology

Members (33):
Prkag3, Prkaa2, Ckm, Nhlrc1, Prkab2, Irs2, Pfkm, Mir92b, Ppp1r3a, H6pd, Lipe, Gbe1, Slc2a4, Samd4, Acacb, Agl, Cd36, Pygm, Gyg1, Acta1, Plin5, Prkag2, Twist2, Ppp1r3c, Ccr5,
Cthrc1, Gys1, Adra1b, Mss51, Lmod3, Rps6ka3, Gaa, Phka1

Set: MP_ABNORMAL_SKELETAL_MUSCLE_GLYCOGEN_LEVEL
any anomaly in the normal concentration of a readily converted carbohydrate reserve in skeletal muscle tissue
Exact source: MP:0014069
